Organism: Drosophila melanogaster
Source: FlyEnrichr library GO Biological Process GeneRIF
Set type: genes linked to the term through PubMed papers that mention both

Genes (13):
Gclc, Ir76b, Akh, ICA69, Gr64f, Ir25a, Ir93a, wfs1, Ir68a, mir-bft, Ubqn, Usp5, Rab2

Gene set: glutamate metabolic process (GO:0006536)
